# wide pore channel activity

Organism: Sus scrofa
Source: Gene Ontology annotations
Aspect: molecular function
Evidence codes: IBA biological aspect of ancestor; IEA electronic annotation

Enables the energy-independent facilitated diffusion of propanediol through a large pore, un-gated channel. Examples include gap junctions, which transport substances from one cell to another; and porins which transport substances in and out of bacteria, mitochondria and chloroplasts.

Genes annotated directly (7):
- PANX3 (pannexin 3): enables, IBA
- GSDME (gasdermin E): enables, IBA; IEA
- PRF1 (perforin 1): enables, IBA; IEA
- MPEG1 (macrophage expressed 1): enables, IEA
- PANX1 (pannexin 1): enables, IBA
- PANX2 (pannexin 2): enables, IBA
- GSDMD (gasdermin D): enables, IEA

Genes annotated directly: contributes to, IEA (6):
C6, C7, C8A, C8B, C8G, C9

Further genes annotated to more specific terms (20):
GJA1, GJA10, GJA3, GJA4, GJA5, GJA8, GJA9, GJB1, GJB2, GJB3, GJB4, GJB5, GJB6, GJB7, GJC1, GJC2, GJC3, GJD2, GJD4, GJE1

Identifier: GO:0022829
Synonyms: non-gated, wide pore channel activity
Parent terms: is a channel activity
Child terms with annotated genes: gap junction channel activity (21); gap junction hemi-channel activity (4)
